GO term: proline:proton symporter activity
Species: Bos taurus
Database: Gene Ontology annotations
Description: Enables the transfer of a solute or solutes from one side of a membrane to the other according to the reaction: proline(out) + H+(out) = proline(in) + H+(in).
Identifier: GO:0005297
Parent terms: is a amino acid:proton symporter activity; is a carboxylic acid transmembrane transporter activity
Aspect: molecular function
Evidence codes: IEA electronic annotation

Genes annotated directly (2):
- SLC36A1 (solute carrier family 36 member 1): enables, IEA
- SLC36A2 (solute carrier family 36 member 2): enables, IEA
